PADI4 (Homo sapiens): relations recorded in MSigDB transcription factor motif sets

PADI4 has its expression controlled by BACH1; BACH2; JUN; LMO2; MAFG; MYOD1; NFE2; NFE2L1; TCF3.